# RIAR

Organism: Caenorhabditis elegans
Source: WormBase anatomy annotations

Ring interneuron, many synapses

Genes expressed here (35):
- acc-2 (Acetylcholine-gated chloride channel subunit acc-2): WBPaper00049020; WBPaper00060815 | enriched, WBPaper00061340
- ceh-32 (Homeobox protein ceh-32): WBPaper00060123 | enriched, WBPaper00061340
- ceh-8 (Homeobox domain-containing protein;Homeobox protein ceh-8): WBPaper00060123 | enriched, WBPaper00061340
- dop-2 (Dopamine receptor 2): WBPaper00006180; WBPaper00060815 | enriched, WBPaper00061340
- eat-4 (Major facilitator superfamily (MFS) profile domain-containing protein;putative vesicular glutamate transporter eat-4): WBPaper00038117; WBPaper00044482; WBPaper00060815 | enriched, WBPaper00061340
- flp-13 (SPSAVPLIRF-amide): WBPaper00060815
- frpr-4 (G-protein coupled receptors family 1 profile domain-containing protein): WBPaper00048822
- gcy-2 (pseudo): WBPaper00027174; WBPaper00060815
- glr-1 (Glutamate receptor 1): WBPaper00060815 | enriched, WBPaper00061340
- glr-2 (Glutamate receptor 2): WBPaper00004567; WBPaper00024385; WBPaper00060815 | enriched, WBPaper00061340
- glr-3 (Glutamate receptor ionotropic, kainate glr-3): WBPaper00004567 | enriched, WBPaper00061340
- glr-6 (Glutamate receptor ionotropic, kainate 2;Ionotropic glutamate receptor C-terminal domain-containing protein): WBPaper00004567 | enriched, WBPaper00061340
- gpa-14 (Guanine nucleotide-binding protein alpha-14 subunit): WBPaper00003465
- ins-1 (Insulin-like peptide INSL5): WBPaper00062350
- ins-3 (putative insulin-like peptide beta-type 3): WBPaper00035424
- ins-4 (putative insulin-like peptide beta-type 1): WBPaper00035424
- lgc-50 (Ligand-gated ion channel 50): WBPaper00061787 | enriched, WBPaper00061340
- lim-7 (LIM/homeobox protein lim-7): WBPaper00060123 | enriched, WBPaper00061340
- lin-29 (C2H2-type domain-containing protein;Zinc finger transcription factor lin-29): WBPaper00055982
- lin-41 (Protein lin-41): WBPaper00061922
- madd-4 (Protein madd-4): WBPaper00040335 | enriched, WBPaper00061340
- magi-1 (Guanylate kinase;Membrane-associated guanylate kinase, WW and PDZ domain-containing protein 2;PDZ domain-containing protein): WBPaper00034656
- mgl-2 (G-protein coupled receptors family 3 profile domain-containing protein): WBPaper00056619
- mgl-3 (G-protein coupled receptors family 3 profile domain-containing protein): WBPaper00060815
- mig-10 (Abnormal cell migration protein 10): WBPaper00041797
- nlp-22 (Neuropeptide-Like Protein): WBPaper00044546
- rig-4 (Protein sidekick homolog): uncertain, WBPaper00033047
- ser-1 (G-protein coupled receptors family 1 profile domain-containing protein): WBPaper00029300; WBPaper00049556
- ser-2 (G-protein coupled receptors family 1 profile domain-containing protein;Tyramine receptor Ser-2): WBPaper00006180; WBPaper00024620
- tax-6 (Serine/threonine-protein phosphatase 2B catalytic subunit): WBPaper00005148
- ttx-7 (Inositol monophosphatase ttx-7): WBPaper00028886
- unc-46 (Lysosome-associated membrane glycoprotein 5): WBPaper00050266; WBPaper00060815
- unc-47 (Vesicular GABA transporter): uncertain, WBPaper00050266
- unc-5 (Netrin receptor unc-5): WBPaper00003924
- zag-1 (Zinc finger E-box-binding homeobox protein zag-1): WBPaper00055360; WBPaper00060123

Genes expressed here: WBPaper00060123 (14):
- ceh-44 (Homeobox protein cut-like ceh-44)
- ceh-20 (Homeobox protein ceh-20)
- ceh-41 (Homeobox domain-containing protein)
- ceh-38 (Homeobox protein ceh-38;One cut domain family member)
- ceh-58 (Homeobox domain-containing protein)
- ceh-100 (Homeobox domain-containing protein)
- ceh-88 (Homeobox domain-containing protein)
- ceh-21 (Homeobox protein ceh-21)
- ceh-39 (Homeobox protein ceh-39)
- ceh-89 (Homeodomain-only protein)
- ceh-82 (Homeobox domain-containing protein)
- ceh-74 (Homeobox domain-containing protein)
- ceh-48 (One cut domain family member)
- ceh-30 (Homeobox protein ceh-30)

Genes expressed here: enriched, WBPaper00061340 (288):
nlp-21, F36H1.3, F29A7.4, unc-76, pitp-1, rabi-1, C56G2.4, hil-7, nlp-1, neto-1, C23H3.9, pdl-1, stg-2, B0563.7, pdfr-1, C01C4.3, gar-2, C14A11.5, C50H11.13, aps-2, cank-26, C50D2.6, jac-1, Y61A9LA.1, pcdr-1,
C37C3.11, casy-1, ugt-50, aptf-4, max-1, syg-1, mlt-7, nssp-60, tbc-7, C38C3.6, F58D5.3, F49E12.7, lelo-3, sphr-1, igcm-4, Y17D7C.6, gar-3, trpa-2, nlp-64, unc-103, stg-1, fox-1, C39F7.1, F15G9.1, lin-2,
nlp-50, shc-2, F21A3.2, egl-21, epac-1, slo-1, lec-3, Y69H2.17, sem-4, F57B7.2, F10E7.9, R02E12.5, nssp-38, unc-53, sol-1, Y73B6BL.270, odr-2, C08D8.7, ccb-1, sol-2, C15H9.9, unc-2, flp-9, lgc-41, ZK652.8,
F52B10.3, unc-1, unc-10, nssp-6, H10D18.5, Y48C3A.5, nssp-84, mfsd-6, rgs-6, iglr-1, hlh-16, unc-41, nrsn-1, mpz-1, his-41, bug-1, K02E10.5, dnj-16, T22B7.7, F46C5.4, C09G5.13, C15C8.5, sto-2, F32D8.15, F55D10.4,
dma-1, col-175, glb-15, ccdc-149, cest-26, F46C5.7, lgc-51, ric-19, T04F8.9, nlp-53, ram-5, W05H12.1, ZC443.2, rig-6, cah-2, acr-9, srv-6, C05E11.3, Y57G11C.22, R07A4.2, F22B5.4, R12G8.1, mboa-7, Y54E10BL.3, F46B6.2,
unc-17, lgc-53, tbc-18, nlf-1, F36H1.11, C31H5.5, unc-36, C25B8.8, dgk-5, pghm-1, parg-2, slc-17.1, sad-1, frm-8, gpc-2, tmed-13, pgal-1, ncs-2, nssp-1, H14E04.3, pod-1, ZK863.8, R11A5.3, T04A8.18, ceh-12,
C17H11.1, acc-1, nssp-24, rab-3, madd-2, tbc-16, C55C3.8, sahd-1, nlp-89, R07B1.5, W05B10.6, F28E10.1, pes-4, W05E10.2, cla-1, glr-5, ctbp-1, K03A1.4, istr-1, C17H12.10, vab-2, lgc-49, unc-13, cfz-2, Y57G11C.46,
R10E12.2, tag-180, rgs-7, syd-1, F26F12.8, K12H6.9, lron-5, F32D1.3, unc-18, gst-11, lgc-4, unc-104, slo-2, vhp-1, glb-31, rimb-1, nlp-15, tba-1, R12B2.8, C50E3.6, egl-36, F34H10.4, C24A3.2, fmi-1, R07B1.13,
cdka-1, tre-3, T02E1.6, K08E7.6, T02E1.7, F36D4.4, F53A2.3, ZK1320.13, col-63, semo-1, srlf-7, msi-1, K12H6.4, Y6B3B.7, nrx-1, T19D7.5, F40F8.1, his-37, K09E2.1, calf-1, W07G1.1, lgc-47, jkk-1, Y41E3.7, F54E4.3,
mif-4, hot-3, Y17D7C.1, atgp-2, pbo-4, kdin-1, F31B12.4, sng-1, D2085.7, grl-13, flp-22, rilp-1, myo-6, Y43F4A.4, C35C5.10, lgc-52, col-85, K09F5.6, nlp-57, C13F10.1, glb-16, eva-1, drn-1, nlp-55, C29H12.6,
H01G02.3, F35H12.6, F38B6.6, snt-1, mab-23, F32B4.5, C54G4.4, cah-4, lgc-56, CD4.1, R07B1.6, nssp-33, C54G4.5, nlp-45, bris-1, F21A3.4, glb-18, gpr-158, marc-5, ZK1320.5, cdgs-1, F45D3.2, tpan-1, npr-12, sbt-1,
his-35, mod-1, Y97E10C.1, rnp-9, nca-2, mab-21, ZK512.11, ric-4, cdh-9, unc-38, T10B5.4, nhr-11, cah-6

Identifier: WBbt:0003958
Parent terms: is a lateral ganglion right neuron; is a head neuron; is a RIA
